# PMC8481886-Table 2.xlsx-A Subsets-Common MSC UdRPC MSC

Organism: Homo sapiens
Source: Enrichr library Rummagene transcription factors
Set type: gene sets mined from supplementary tables of open-access papers
Resource: https://rummagene.com/

Genes (30):
L2HGDH, HFE, SPRR1A, MACROH2A2, IRX3, H2AC20, AMY2B, XRCC3, MNS1, AMY1B, FAAP24, PCOLCE2, MC1R, OIP5, AMY2A, CRIP1, XRCC2, CEP83, MAGEE1, RGMA, AMY1A, STEAP1B, IL10, EID2B, PCLAF,
PRKCH, HYDIN, STEAP1, ADGRL2, AMY1C

Study: PMC8481886
